Gene set: MDA-MB-157
Species: Homo sapiens
Database: Enrichr library DepMap WG CRISPR Screens Broad CellLines 2019
Set type: genes whose CRISPR knockout reduces the fitness of a cancer cell line
Resource: https://depmap.org/

Genes (325):
AAAS, ABT1, ACTR3, ADAR, AHCYL1, AKIRIN1, AMD1, ANKRD11, APOC1, ARF1, ARID1A, ARID2, ARPC2, ASF1B, ASH2L, ASPM, ATG4D, ATP1B3, ATP6V0D1, ATXN7L3, B3GNT3, BBLN, BBS9, BCCIP, BOLA2,
BORCS5, BORCS8, BPTF, BRAT1, BRD2, BRD7, BRIP1, BRMS1, C16orf46, C16orf96, C19orf25, C19orf67, C6orf15, C8orf33, CA5A, CA7, CAB39, CASC3, CASZ1, CBFB, CBLN1, CCDC137, CCDC144A, CCDC144NL, CCDC6,
CCNE1, CCP110, CDC25B, CDCA3, CDH5, CENPP, CEP152, CEP55, CEP68, CHD8, CHLSN, CHTF18, CKS1B, CLDN19, CLDN7, CLPS, CMAS, COG6, COMMD3, COMMD8, COX6A1, CPAMD8, CTAGE9, CTDNEP1, CYP27B1,
CYP4F11, DDA1, DDN, DDX19B, DERL2, DHFR2, DIAPH3, DIDO1, DMKN, DMXL2, DOCK7, DPH1, DPPA2, DPPA3, DPPA5, DPY30, DYRK1A, EAF1, EEF1E1, EIF4EBP1, ELMO2, ELOF1, EP300, ESCO2, EXT2,
FAAP100, FAM229A, FBXO42, FBXW11, FLII, FOXM1, FPGS, FZR1, GCSH, GLRX3, GON4L, GPR61, GTF2I, H2AC14, H2BC15, HAO2, HAPLN4, HCRTR1, HNRNPA1L2, HNRNPCL1, HSD11B1L, HSD11B2, IER3IP1, IFNLR1, IMPDH1,
IPPK, IRS2, ITGAV, ITGB1, KCNA10, KIF20A, KIF22, KIF2C, KIFC1, KMT2D, KNTC1, KPNA2, KPNA6, KXD1, LCMT1, LENG1, LIG1, LIMS1, LIN54, LINC02875, LRRC75A, LST1, LURAP1, MAD2L1BP, MAP1LC3B,
MAP2K7, MARCHF5, MBTD1, MED27, MED31, METTL23, MFSD11, MGAT1, MINDY2, MON2, MRM2, MRPL51, MRPS30, MSRB1, MT2A, MYCBP, MYH10, MZF1, NAGLU, NAMPT, NCOA4, NEMF, NFATC2IP, NKX2-5, NMNAT1,
NPIPA5, NPIPB5, NPIPB6, NRBF2, NSMCE4A, NSRP1, NSUN4, NUP50, NUP58, NXT1, OGDH, OGFOD1, OPA1, OR1E2, OR2A1, OR3A3, OR6C6, OR7G2, OSBP, PAGR1, PAICS, PALB2, PBRM1, PCM1, PCNX3,
PDCD6IP, PDCL, PGPEP1, PNISR, PNRC2, POC1A, POLQ, POLR1G, POM121C, PPIAL4D, PPP1R14B, PRLHR, PSAT1, PSMD9, PTMA, PXN, RAB10, RAB21, RAB7A, RAC3, RAD54L, RANBP1, RANBP3, RARRES2, RBM12,
RBM33, RBM4, RBSN, REXO2, RFC1, RFFL, RFK, RFWD3, RGPD4, RHOA, RHPN1, RIC8A, RIF1, RNASEH2A, ROGDI, RPL13A, RSPH10B2, SAP130, SCO1, SCYL1, SDHAF1, SLC16A5, SLC2A1, SLC35G6, SLC38A2,
SLC39A10, SLC3A2, SLC4A7, SMG8, SNAP29, SNRPB2, SOX15, SPDYE1, STRA13, SUDS3, SUPT20H, SYVN1, TAF12, TAF6L, TBC1D28, TEPSIN, TFG, TM2D2, TMEM167A, TMEM235, TMEM240, TRIM37, TRIP12, TRNP1, TROAP,
TSC22D2, TSLIG1, TSSK3, TULP1, TVP23C, TWF1, TYMS, UBALD1, UBE2C, UBE2J2, UBE2O, UCHL5, UMPS, UPF3A, UQCC2, USP6, UXS1, VCPIP1, VDAC2, VPS16, VPS37B, VPS39, VPS4A, VPS72, WASHC3,
WASHC4, WASHC5, WDR48, WDR59, WDR83OS, WDR88, WDTC1, WWTR1, XRCC1, XYLT2, YME1L1, YPEL1, YWHAZ, ZC3H4, ZC3HC1, ZNF133, ZNF169, ZNF174, ZNF335, ZNF383, ZNF469, ZNF629, ZNF638, ZNF69, ZSWIM7
